Organism: Rattus norvegicus
Source: miEAA, miRWalk GO mature

microRNAs (6):
- rno-miR-290
- rno-miR-132-3p
- rno-miR-664-3p
- rno-miR-125a-5p
- rno-miR-292-5p
- rno-miR-338-3p

microRNA set: GO0034612 response to tumor necrosis factor
